Organism: Homo sapiens
Source: Harmonizome dataset GO Biological Process Annotations 2015
Set type: biological process

Genes (192):
SRSF11, SNU13, POLR2H, SYF2, PRP4K, CSTF3, FUS, SF3B3, POLR2L, HNRNPL, POLR2D, DHX15, CDC5L, SRSF9, CCAR1, RBMX, DDX39A, PPWD1, LSM1, DHX16, ZCCHC8, HNRNPH1, SF3B1, TFIP11, HNRNPU,
SF3A1, POLR2G, SNRPD1, MAGOH, CPSF2, DHX9, UPF3B, SCAF11, PHF5A, SNRPD3, EFTUD2, SLU7, CPSF1, CDK13, DHX8, GEMIN7, BUD31, SNRPA1, DCPS, RBM17, CRNKL1, POLR2J, SNRPC, CELF3, NCBP1,
EIF4A3, DBR1, SRSF1, PRPF6, PRPF3, SMNDC1, DQX1, RBM8A, U2AF2, SRSF3, SF3B5, POLR2B, CTNNBL1, DHX35, SNRPG, UBL5, GTF2F1, SRSF4, SF3A2, RALY, PPIH, SF3B4, PABPN1, HNRNPD, DNAJC8,
MPHOSPH10, SYNCRIP, LSM3, DHX38, LSM6, LSM2, PCBP2, SRSF10, PRPF19, HNRNPF, SART1, PQBP1, USP49, SF3A3, SMC1A, PCBP1, POLR2K, PRPF8, SRSF2, PPIL1, FRG1, PAPOLB, SF3B6, POLR2F, SNRNP70,
POLR2A, SNRPD2, LSM8, PPIL3, POLR2I, SNRPB2, ALYREF, RBM5, YBX1, KHSRP, TRA2B, DDX5, CPSF7, MTREX, GPATCH1, TRA2A, CSTF1, SNRPA, SART3, HNRNPA3, DDX23, WDR83, HSPA8, PABPC1, CWC15,
NUDT21, RNPS1, HNRNPUL1, HNRNPA1, DDX39B, XAB2, PNN, SNRPB, HNRNPA0, HNRNPH3, RSRC1, SF3B2, PLRG1, CDC40, CELF4, PRPF31, PAPOLA, MBNL1, SNRNP40, SUGP1, ESS2, SNRNP200, CWC22, CPSF3, SRSF5,
CLP1, CACTIN, SNRPF, DDX41, HNRNPA2B1, CD2BP2, DHX32, CSTF2, SFPQ, PRPF4, GTF2F2, SNW1, HNRNPR, POLR2C, HNRNPH2, ZRSR2, BUD13, SF1, BCAS2, SRSF6, PTBP1, CWC27, HNRNPM, GEMIN6, HNRNPK,
RBM22, SRSF7, SRRM2, HNRNPC, NOVA1, GEMIN2, SNRPE, HNRNPA1L2, POLR2E, SRRM1, PCF11, WBP4, AQR, GEMIN5, NCBP2, TXNL4A, PPIE

Set: rna splicing, via transesterification reactions
Splicing of RNA via a series of two transesterification reactions. (Gene Ontology, GO_0000375)
Link: http://amigo.geneontology.org/amigo/term/GO:0000375
